# AAUCAUG

Organism: Mus musculus
Source: miEAA, miRBase Seed family mature

microRNAs (2):
- mmu-miR-3475-5p
- mmu-miR-96-3p
